# interleukin-3 receptor binding (GO:0005135)

Organism: Homo sapiens
Source: miEAA, GO Annotations indirect mature

microRNAs (3):
- hsa-miR-452-5p
- hsa-miR-26b-5p
- hsa-miR-155-3p
